Organism: Homo sapiens
Source: Harmonizome dataset GeneRIF Biological Term Annotations
Set type: biological term
Association: gene-biological term associations from literature-supported statements describing functions of genes
Measurement: association by literature curation

Genes (733):
CDKN1B, MIR125B1, IL1B, MIR140, GSTT1, LAG3, ADM, GSTM2, PLK1, NGF, HP, GOLPH3, IRS2, TLR2, LMNB1, MTHFR, TWIST1, HIF1A, MYC, FGL1, SPAG9, MDK, HDAC6, E2F3, ACE,
ARHGEF39, HPSE, EPHX1, SELENOP, PLPP5, MTA1, UTS2R, BCAR1, INPPL1, SERPINE1, APC, INSR, MKI67, PDCD4, MIR155, NCK1, DCX, MIR520G, CXCL8, KIF3B, TIPE2, PTPN11, NOTCH3, KCNN4, EP400,
MIR920, MIR432, DPT, TSGA10, HAVCR2, RUNX3, GSTP1, ING4, HSP90B1, LAMTOR5, ASNS, WT1, RAB23, LAPTM4B, PAK4, NGFR, ADORA3, FGF8, EPOR, MAPK3, POU5F1, NOTCH1, CADM1, MAPK8, CDH1,
FGF2, CHEK2, SAMD9L, OPA1, BAG1, SELENBP1, SIRT3, PXN, PLAC1, IL36A, TSPAN1, VIL1, MUC2, STAT3, TFPI2, CYP19A1, NPRL2, SULT2A1, GSTM1, TFRC, MIR499A, PPP1R13B, MIR185, CCR6, BCL3,
PSMD10, TARDBP, CTNNB1, PRKCI, CCN1, FKBP4, PPP1R9B, ISG15, ADIPOQ, ABCC1, MICA, ID1, MIR17, ABCB11, SULT2B1, ATAD2, ZBTB7A, GADD45B, MAP3K7, IL12A, GABRB3, POPDC1, LGALS4, MIR181A2, DNMT3A,
HNRNPA1, STAT4, DKK1, F2RL1, VCP, SPTBN1, LGALS3, MIR221, UBD, OPRD1, MBL2, JAK2, TLR4, FUT2, MIR152, SLIT2, IFNL3, LEPR, SERPINA1, SHH, VAC14, NFKBIA, BLMH, HLA-G, MACC1,
TMPRSS4, SFN, TIAM2, YY1, MIR301A, USF2, MPO, DUSP6, ACOT8, ENPP2, CHKA, ERBB2, DLGAP5, BMI1, CES1, MPZL1, MTOR, HNRNPAB, MIR217, KDR, PFKP, IQGAP2, IFNB1, CD44, MIR99A,
ATF3, MAPRE1, JST, CCL20, PTOV1, MIR1231, GPBAR1, TNFRSF10B, AGRN, BIN1, MIR24-1, SLC4A2, NF2, COPS3, MCM7, MIR222, MIRLET7G, LDHB, SRY, HOXA9, RPS6KB1, MARVELD1, SATB1, WASF2, PLK4,
GGT1, IGDCC4, CCR5, ACP5, MIR195, MTDH, PPARG, PTAFR, AXIN1, WNT5A, MIR21, MIF, PIWIL1, TMSB10, MIR9-1, CYP1A1, LECT2, IL10, MIR15B, ADH1B, IFI16, S100A4, NR4A3, PDGFB, THBD,
RARB, CYP2R1, CCR1, MASP2, TGFA, IL6R, MMP9, MIR212, YAP1, PDCD1, SNAI1, EXO1, E2F1, RLN2, RCHY1, EZH2, GC, KIT, BID, CXCR4, DIRAS3, COL18A1, ID2, HMGA2, CCL5,
THY1, GJB1, VEGFC, LEP, PROM1, GLI1, VMP1, SOX2, ERCC1, FGFR4, NTN1, HLA-DQA1, TRPV1, TIAM1, TNFSF10, HNF4A, HEPACAM, MIR191, CDKN1A, ATF2, ANXA2, VPS37A, FGFR1, IL23A, SLC16A4,
MIR210, MMP3, FLT1, SNW1, TCF7L2, HFE, CENPH, CD3G, TREM1, MLC1, APLNR, SKP2, FOXP3, L1CAM, ZBTB20, CDH2, SIRT1, ARL6IP5, SEPTIN4, XPO4, CXCR2, MIR214, KISS1R, SMARCA2, PPP6C,
HGF, VDR, SERPINF1, PTPRO, MAGED4B, UCHL5, PEG10, FBXO5, MIR34B, SMAD7, HDAC2, SERPINA5, RTL1, KIF1B, LRP1, EGR1, CDO1, RPL39L, MAPK1, GABRA3, MIR124-1, ITGB1, RORA, PROX1, IKBKG,
WNT3, AURKA, AFP, CDK14, HSPB2, CD276, USF1, CDKN2A, CEACAM1, PROK2, RHOA, BCL6B, HSPA1B, MAPK7, USP9X, MIR224, PARK7, CENPF, ANXA7, CYP3A7, IFNG, KISS1, ZNF592, CD24, ESR1,
LMCD1, TNFSF13, TIPRL, H19, MIR636, IGFBP3, GOLM1, CXCL12, YBX1, SCYL1, MIR126, MIR122, EPAS1, AKT1, PTGER1, NAT2, HPGD, KLF6, BIRC7, VWF, LLGL1, SPRED1, SERPINB2, SDC1, MIR106B,
DEPDC5, MIR194-1, IQGAP1, PADI4, CCNY, SIX1, BIRC5, MIR519D, SIAH1, TSPY1, BMX, CRKL, DDIT3, RAC1, BRMS1, MIR372, MIR181B1, MIR146A, GNMT, PPP2R1B, UBE2L3, RB1, HSPA9, CD82, HDAC10,
PTCH1, CD151, HCCAT5, YWHAE, BABAM2, ING1, CDK2, BAX, SEC62, CDC25A, TFCP2, HMGB1, HTRA1, FUT6, IRF3, GABPA, FGL2, HMGCR, NEWENTRY, AZGP1, ARID2, TP53, ID3, GGCX, TPM3,
CIP2A, SOD2, VIM, MIR373, CADM2, MST1, CAPN2, UNC5C, CXCL5, PLOD2, HAMP, IFNA1, EPHA3, MYBL2, SEPTIN2, NELFE, MIR141, E2F8, CYP1A2, ANGPT2, MIRLET7A1, ST14, F2, ADH4, PRKCB,
IKBKB, TIA1, LCN2, CDCA7L, TIMP2, SOX7, EPCAM, YBX3, XRCC5, CHI3L1, PTTG1, NDRG2, MIR199B, MAP1LC3B, RECK, EIF2AK2, NOTCH4, PRDX2, CDK5RAP3, NR1I2, CTTN, TFR2, NLRP3, PTGES, BAG3,
NCOA5, GPR87, ARNT, GABARAPL1, CUX1, S100P, MYDGF, MDM2, MIR142, GSK3B, GPC3, IL18, PML, CNDP1, IL15, ALDH2, ADH1C, MIR129-2, FUT4, TET1, ZIC1, IL23R, MIR223, NTS, CDKN1C,
SSTR2, ZG16, MIR30A, SRF, ASGR1, CDK6, CDKN3, MIR197, CSTB, MAP1LC3A, MIR182, CPEB4, RBP5, TNS2, HTATIP2, PLAU, MIR205, WIF1, GRAMD4, DNAJC6, SMAD4, NCOA3, SMAD3, HNRNPK, E2F5,
IGF2, SIRT6, CHEK1, RACGAP1, MIR500A, NFKB2, TXLNA, IGFBP7, MMP16, PIM3, MUC1, CIDEC, IGF2R, MIR184, GALNT14, CHUK, NPM1, MAT1A, CCR2, DLK1, HNF1A, TGFB1, CDC25C, FUT8, NFKB1,
CCND3, CD163, RRAS2, IGFBP2, NODAL, MIR26A1, HNRNPL, JAK1, P2RY2, HSPB6, CYP2W1, EGFR, EIF3H, CST3, SLC25A5, PON1, PIK3R1, CDC42, TCP1, MFN2, MIR637, DUT, MMP2, MIR200A, TP73,
BCL2, KRT19, HSF1, SMO, TGFBI, FLT4, SP1, SLC9A1, GGPS1, IL17A, PDGFRA, AGER, SOX17, MIR206, SOCS1, PGF, IGF1R, CD4, ATF5, ULBP1, XRCC3, STAT1, KAT2B, HSPA4, SLC25A13,
DUSP1, MSRA, MET, KRT18, MIR375, RHOC, FGF19, TAGLN2, MIR675, SMG1, PCBP1, PIGR, GLI2, MIR10B, ICAM1, ABCB1, SPARC, ASS1, LRRC1, DELEC1, IFNAR1, MAPK14, CXCR6, PRKAA2, XPC,
CRHR2, DKK3, MIR26B, NET1, ZDHHC2, JUN, FGF17, MIR132, THAP11, CD274, MIR199A2, OTUD7A, VEGFA, ASL, NRSN2, TMSB4X, CDH17, TSPYL2, PPIA, TP53BP2, PTK2B, CCNG1, MIR196A2, RASSF1, ARG1,
IGF2BP3, MAD1L1, ROR2, ERBB4, MIR34A, IL6, MGAT5, PTK2, CTBP1, TNFRSF1A, CYP2E1, PRDM2, PDCD5, SCD, TRPV2, TSG101, EGFL7, CDH13, PCLAF, EP300, PKM, MIR34C, BHLHE40, B3GAT1, IL2RA,
SLC2A1, TNF, PTGS2, SPP1, CCL19, NANOG, CCND1, SFRP1, XRCC1, APLN, MIR370, FGF18, BSG, PIK3CG, DUSP21, PROCR, FAT1, COPS5, MIR371A, CCNB1, PEBP1, ACSS2, ADAM8, TERT, DHCR7,
NTRK1, TXNDC5, VASH1, HSPA5, FOS, PRP4K, MCL1, GRIK1, VCAN, ANGPT1, RIT1, ACSL4, PTEN, MIR650, FZD7, RBP2, MIR10A, SPRED2, DKK4, CTCFL, RTN4, NDRG1, EGF, BTRC, ACSL1,
OGG1, LIN28A, WNT1, TRRAP, CLDN10, PRDX1, GTF2B, MTSS1

Gene list: hcc
A primary malignant neoplasm of epithelial liver cells. It ranges from a well-differentiated tumor with EPITHELIAL CELLS indistinguishable from normal HEPATOCYTES to a poorly differentiated neoplasm. The cells may be uniform or markedly pleomorphic, or form GIANT CELLS. Several classification schemes have been suggested.. Tumors or cancer of the LIVER.|A malignant tumor that arises from hepatocytes. Hepatocellular carcinoma is relatively rare in the United States but very common in all African countries south of the Sahara and in Southeast Asia. Most cases are seen in patients over the age of 50 years, but this tumor can also occur in younger individuals and even in children. Hepatocellular carcinoma is more common in males than females and is associated with hepatitis B, hepatitis C, chronic alcohol abuse and cirrhosis. Serum elevation of alpha-fetoprotein occurs in a large percentage of patients with hepatocellular carcinoma. Grossly, hepatocellular carcinoma may present as a single mass, as multiple nodules, or as diffuse liver involvement. Microscopically, there is a wide range of differentiation from tumor to tumor (well differentiated to poorly differentiated tumors). Hepatocellular carcinomas quickly metastasize to regional lymph nodes and lung. The overall median survival of untreated liver cell carcinoma is about 4 months. The most effective treatment of hepatocellular carcinoma is complete resection of the tumor. Lately, an increasing number of tumors have been treated with liver transplantation. --2002|A malignant tumor that arises from hepatocytes. Hepatocellular carcinoma is relatively rare in the United States but very common in all African countries south of the Sahara and in Southeast Asia. Most cases are seen in patients over the age of 50 years, but this tumor can also occur in younger individuals and even in children. Hepatocellular carcinoma is more common in males than females and is associated with hepatitis B, hepatitis C, chronic alcohol abuse and cirrhosis. Serum elevation of alpha-fetoprotein occurs in a large percentage of patients with hepatocellular carcinoma. Grossly, hepatocellular carcinoma may present as a single mass, as multiple nodules, or as diffuse liver involvement. Microscopically, there is a wide range of differentiation from tumor to tumor (well differentiated to poorly differentiated tumors). Hepatocellular carcinomas quickly metastasize to regional lymph nodes and lung. The overall median survival of untreated liver cell carcinoma is about 4 months. The most effective treatment of hepatocellular carcinoma is complete resection of the tumor. Lately, an increasing number of tumors have been treated with liver transplantation. (Experimental Factor Ontology, EFO_0000182)
